ZNF230 (zinc finger protein 230)
Homo sapiens, ChEA3 tissue library, circulatory

Content: genes co-expressed with the factor in samples of this tissue

Co-expressed genes (300):
MS4A2, METTL4, NKAPD1, TNIP3, RP11-819M15.2, AC004920.2, RPL39P28, RP11-164O23.5, OR2T11, H2BC2P, RP11-622A1.1, SMIM11P1, CTD-2509G16.1, RPL37P10, HSH2D, RP11-791G16.5, RP11-158I9.1, RPL31P9, AGGF1P6, CYCSP44, MAGEA10, MRPS18CP4, EMX1, RP11-704M14.2, PTP4A1P5,
RP11-618I10.3, TRAV5, NDUFB9P1, RP6-22P16.1, ZNF735, AC074338.4, FAM133CP, AC012454.4, OR10AA1P, CLNK, RP11-331H13.1, CTD-2200P10.3, DPPA5P1, NDUFS5P3, FADS2B, HMGB3P18, CTD-2057J6.2, GS1-115M3.4, DZANK1, RP11-68I18.2, SH3GL3, XTBD1P2, GPR55, KLF2P1, RPL13AP,
TMPRSS11CP, RP11-63A23.2, RP11-589N15.1, RPS29P12, RP11-790I12.6, CLPS, TRAJ4, MTCO2P33, LAIR2, SULT6B1, RP11-141C7.5, C1GALT1P1, RP11-834C11.12, SETP7, GARIN4, EIF4E2P2, MYBPC2, SUGT1P2, CYCSP1, TMPOP1, MRPL40P1, EMC3-AS1, TMPRSS11A, SSX5, HIGD1AP14,
EFCAB14P1, FCF1P7, COX11, RPSAP73, RP11-178C3.1, DRAM2, ZAR1L, RPL17P11, FCGR1CP, CTD-2647E9.1, RP11-402P6.6, RP3-477M7.5, RNF139, RP11-829H16.1, GOLGA8F, HIGD1AP3, BAAT, CYCSP43, HMGN2P34, KLF3P1, FRMD8P1, C1DP4, TMEM114, GPATCH11P1, FOXE1,
RP11-190C22.1, BARX1, TPSD1, CTD-2006C1.13, ZNF17, CTD-2309H9.4, GPR19, CYCSP28, DIRC3, MTCO3P8, CTD-2353N24.1, TRBJ2-1, UBE2V1P3, GFI1, TRAJ32, CATSPER2P1, RPL37P1, CYCSP30, CCL8, DNAH3, NDUFB4P12, RP11-561N12.2, RPL39P33, RP11-420K14.1, RP11-156G14.6,
RP11-14K2.1, HMGN2P9, RP11-102M11.1, NRN1L, ITIH4, FAM161A, RPL21P24, EIF3KP3, RP11-410C4.1, RPS26P43, AC007325.1, RP11-268I9.4, RPL37P2, OR4F13P, CTC-470C15.1, SMIM35, RP11-366M4.17, C1DP2, AC009362.2, AGGF1P9, CTD-2299I21.1, SNRPEP5, TRAJ50, RP11-446P9.1, RP11-973N13.5,
CPA3, C19orf38, ILDR1, HIGD1AP12, RP11-15P13.1, POLR3GP1, HCG4P11, CYB5AP4, MYL10, GPATCH2, FABP2, AC092651.1, RP11-1217F2.1, EIF1P1, RP5-1118D24.2, CRLF2, AC007389.2, RP4-799P18.5, SDR42E2, RP13-198D9.4, RP5-1174J21.1, GOLGA8G, WNT10B, RPS19P1, FFAR1,
FAM238A, TMSB10P1, CNBD2, RP11-366M4.15, HMGN2P24, AOC1, CST5, LGALS7B, RPS15AP18, AC025750.5, FOXH1, AF241726.2, CHMP4BP1, AC108059.2, RPL30P11, SLC41A2, CTD-3092A11.1, RP11-108K3.5, AL132640.1, RPL31P7, CTC-398G3.1, CEACAM4, RP5-882O7.1, LAMTOR3P2, RPL31P12,
CICP12, MTND2P12, RNF43, RP13-444K19.1, SMIM31, NEURL1, RP11-820K3.3, TSLIG2, RP4-814D15.2, RPL23AP16, RPL21P122, RP11-480N24.4, RPS19P3, ZNF836, ZNF569, RPL18AP15, RP11-174N3.4, RP1-273G13.2, PRSS40A, RP11-699A7.1, RP11-640N20.9, FTH1P22, SKAP1, NEK5, SLC5A5,
NCF1B, HMGN2P30, C1DP3, RPS15AP1, MED28P4, EIF4A1P12, HMGB1P19, RP11-1094M14.7, ZNF571, AURKAP1, KLHL28, ZNF649, FAM178B, RPL35P6, RP11-240E2.2, RPS27P20, SLC39A5, RPL23AP38, RP11-3K24.2, RPL31P28, CTD-2515C13.1, AC007679.4, ARL6IP1P2, RP11-158D2.1, ASGR2,
TSPYL1, OTUD3, APOBEC3G, UBE2L5, IFITM8P, TERB1, TCHH, H3P36, GZMA, RP11-214O14.1, AL049794.1, CFHR4, RPS17P14, AC006042.8, SRRM1P3, RP11-388B24.4, CYCSP20, RPS20P1, EIF1P6, CTD-3066C23.1, AC068044.1, ZNF679, S1PR5, SPATA1, RP11-457M11.6,
A1CF, NMUR1, RP5-875O13.6, RP11-78H18.2, BP-2168N6.3, BNIP3P1, TMSB4XP2, KRABD5P1, RP11-10F11.4, RP11-443I9.1, CIBAR1P2, TTLL10, NIFKP1, PCDHB15, ATP5MKP1, CYP21A2, RP5-828K20.1, AC107982.4, AC009967.3, NDUFB9P2, BIK, GPR42, RP11-159F24.2, FAM161B, WNT10A
